Set: Coronary Artery Disease
Species: Homo sapiens
Database: Enrichr library DisGeNET
Set type: genes associated with a disease
Resource: https://www.disgenet.org

Genes (979):
ABCA1, ABCA4, ABCB1, ABCB5, ABCC6, ABCG1, ABCG2, ABCG5, ABCG8, ABL2, ABO, ABRAXAS2, ACACA, ACAT2, ACCS, ACE, ACE2, ACHE, ACKR2, ACP1, ACSS2, ACTA2, ADA, ADAM10, ADAM17,
ADAM33, ADAMTS1, ADAMTS13, ADAMTS7, ADAMTSL4-AS1, ADD1, ADH1B, ADH1C, ADIPOQ, ADIPOR1, ADIPOR2, ADM, ADORA2A, ADORA3, ADRA2A, ADRA2B, ADRB1, ADRB2, ADRB3, ADTRP, AGER, AGT, AGTR1, AGTR2, AHSG,
AKAP13, AKR1A1, AKT1, ALB, ALDH1B1, ALDH2, ALOX15, ALOX5, ALOX5AP, AMPD1, ANGPT1, ANGPT2, ANGPTL3, ANGPTL4, ANKRD13B, ANKS1A, ANP32B, ANXA1, ANXA2, ANXA5, APCS, APH1B, APLN, APLNR, APOA1,
APOA2, APOA4, APOA5, APOB, APOC1, APOC3, APOD, APOE, APOL1, APOM, AQP5, AR, ARHGAP15, ARHGAP26, ARHGAP4, ARHGAP42, ARHGEF26, ARHGEF7, ARID4A, ARID5B, ARL15, ARMS2, ARSA, AS3MT, ASCC1,
ASGR1, ASZ1, ATM, ATP1B1, ATP2B1, ATP4B, ATP6AP2, ATR, ATXN2, ATXN2L, B4GALNT1, B4GALNT2, BCAP29, BCAR1, BCAS3, BCHE, BCL2, BCL2A1, BCL3, BDNF, BGLAP, BHMT, BLTP3A, BLVRA, BMAL1,
BMP1, BMP4, BMPR1A, BMPR1B, BMPR2, BMS1, BORCS7-ASMT, BRAP, BRCA2, BUD13, C12orf43, C1S, C2, C20orf181, C3, C3AR1, C5, C5AR2, C5orf67, CA13, CACNA1C, CAD, CALCRL, CAMTA1, CAP1,
CAPN10, CARF, CASP1, CASQ2, CASR, CAT, CAV1, CBS, CCDC92, CCDC97, CCHCR1, CCL11, CCL13, CCL18, CCL19, CCL2, CCL21, CCL5, CCM2, CCND1, CCR2, CCR5, CCR7, CD14, CD28,
CD300LF, CD34, CD36, CD40, CD40LG, CD44, CD59, CD68, CD80, CD86, CD93, CDH13, CDH2, CDH5, CDK1, CDKAL1, CDKN2A, CDKN2B, CDKN2B-AS1, CECR, CELSR2, CENPO, CES1, CES1P1, CETP,
CFB, CFDP1, CFH, CFTR, CHDH, CHI3L1, CHIT1, CLOCK, CMTM5, CNBP, CNDP1, CNNM2, CNR1, COL14A1, COL18A1, COL3A1, COL4A1, COL4A2, COMT, CORT, COX8A, CP, CPB2, CPE, CPS1,
CREG1, CRH, CRP, CRYZ, CSF2, CSF3, CST3, CWF19L2, CX3CL1, CX3CR1, CXCL1, CXCL11, CXCL12, CXCL16, CXCL5, CXCL6, CXCL8, CXCR3, CXCR4, CXCR6, CYBA, CYBB, CYP11B2, CYP17A1, CYP1A1,
CYP2B6, CYP2C18, CYP2C19, CYP2C8, CYP2C9, CYP2D6, CYP2J2, CYP3A4, CYP3A5, CYP4A11, CYP7A1, CYSLTR1, DAB1, DAB2IP, DAGLB, DCLK2, DDAH1, DDAH2, DDIT3, DECR1, DEFA1, DEFA3, DHX38, DHX58, DNAH8,
DPP4, DYM, EARS2, EBP, ECE1, EDN1, EDNRA, EEF1A2, EGR1, EHBP1L1, EHD3, EHMT1, ELANE, ELL, ELMO1, ELN, ELOVL2, EML1, EPHX2, EPO, EPRS1, ESR1, ESR2, ESYT3, ETS1,
EXTL3, F10, F11, F12, F13A1, F2, F2R, F2RL3, F3, F5, F7, F8, F9, FABP2, FABP4, FADS1, FADS2, FAS, FAT4, FBF1, FBN1, FCGR2A, FCGR2B, FCGR2C, FCGR3A,
FCGR3B, FEN1, FES, FGB, FGD5, FGD6, FGF21, FGF23, FHL5, FKBP5, FLAD1, FLNA, FLT1, FLYWCH1, FN1, FOLH1, FOS, FOXA3, FOXE3, FOXO3, FOXP3, FSD1, FSD1L, FSHMD1A, FTO,
FURIN, FUT3, G3BP1, GABPA, GALNT2, GALNT3, GAPDH, GATA2, GATA4, GC, GCA, GCG, GCH1, GCK, GCLC, GCLM, GDF15, GGCX, GGT7, GHRL, GHS, GHSR, GIGYF2, GIP, GJA4,
GLP1R, GLUL, GMCL1, GMCL2, GNB3, GOLGA4, GOSR2, GP1BA, GP6, GPD1L, GPER1, GPR149, GPR162, GPX1, GREM1, GRIK4, GRK4, GSTK1, GSTM1, GSTM2, GSTP1, GSTT1, GUCY1A1, HBEGF, HCAR2,
HCG27, HDAC9, HDL3, HEATR6, HECTD4, HFE, HGFAC, HHEX, HHIPL1, HIF1A, HLA-C, HLA-DQB1, HLA-DRB1, HLP, HMGA1, HMGCR, HMOX1, HNF1A, HNRNPA3P1, HNRNPM, HP, HPGDS, HPSE, HRH1, HS3ST1,
HSD11B1, HSPA14, HSPA1A, HSPA1B, HSPA2, HSPA5, HSPA8, HSPB1, HSPD1, HSPG2, HTRA1, ICAM1, IFN1@, IFNA1, IFNA13, IFNE, IFNG, IGF1, IGF2, IGF2R, IL10, IL15, IL15RA, IL16, IL17A,
IL18, IL1A, IL1B, IL1R1, IL1RN, IL2, IL23R, IL33, IL33R, IL4, IL5, IL6, IL6R, IL7, ILK, ILRUN, INS, INSIG1, INSIG2, INSR, IRAK1, IRF1, IRF2BP2, IRF5, IRF6,
IRF8, IRS1, IRS2, ISYNA1, ITGA1, ITGA2, ITGA2B, ITGAM, ITGB3, JCAD, JPH3, JUP, KALRN, KANK2, KAT2A, KCNA3, KCNAB1, KCNE2, KCNH7, KCNJ13, KCNJ5, KCNK5, KCNMA1, KDR, KIAA1217,
KIDINS220, KIF28P, KIF2C, KIF6, KL, KLF14, KLF2, KLF5, KLK1, KNG1, KSR2, LCAT, LCN2, LDB2, LDLR, LEP, LEPR, LGALS2, LGALS3BP, LINC01312, LINC01950, LINC02398, LIPA, LIPC, LIPG,
LITAF, LMAN1, LMNA, LMOD1, LOC102724560, LOX, LPA, LPAL2, LPL, LRP1, LRP6, LRP8, LSAMP, LTA, LTA4H, LTBP1, LTC4S, MAD1L1, MADD, MAF, MAP1LC3A, MAP1S, MAP2K2, MAP3K7CL, MAPK1,
MAPK8, MARK2, MAST4, MBL2, MCF2L, MCFD2, MDM4, MEF2A, MFAP5, MGP, MIA, MIA3, MIF, MIP, MIR122, MIR126, MIR145, MIR146A, MIR146B, MIR155, MIR17, MIR181D, MIR197, MIR19B1, MIR206,
MIR208A, MIR20A, MIR21, MIR214, MIR222, MIR223, MIR224, MIR23A, MIR31, MIR3201, MIR340, MIR34A, MIR361, MIR382, MIR3936HG, MIR4513, MIR451A, MIR486-1, MIR499A, MIR624, MIRLET7I, MLXIPL, MMD, MMP1, MMP12,
MMP13, MMP2, MMP3, MMP7, MMP8, MMP9, MMRN1, MOK, MPO, MPZL2, MRAS, MRPL28, MRPS6, MRTFA, MSH2, MSL2, MSR1, MT-CO1, MT-CO2, MT-TA, MTHFD1L, MTHFR, MTNR1A, MTR, MTRR,
MTTP, MUSK, MVP, MYB, MYBPC3, MYH11, MYLIP, MYLK, MYO9B, N4BP2L2, NAMPT, NANOS3, NAT2, NBEAL1, NCAM1, NCF1C, NCF2, NCOA6, NDST4, NECTIN2, NEDD9, NEK9, NES, NEXN, NFE2L2,
NFKB1, NFKBIA, NGF, NLN, NLRP3, NME7, NOA1, NOS1AP, NOS2, NOS3, NOX5, NPC1, NPC1L1, NPFFR2, NPPA, NPPB, NPR1, NPY, NQO1, NR1H3, NR1H4, NR1I2, NR3C1, NR3C2, NRG1,
NTN1, NTRK2, NXT1, OGFOD1, OLR1, OPN4, OPRM1, OR10A4, P2RY1, P2RY12, PAFAH2, PALLD, PAPPA, PARL, PARP12, PCLAF, PCNA, PCNX3, PCSK1, PCSK9, PDCD4, PDE4D, PDGFA, PDGFD, PDLIM5,
PDS5B, PEAR1, PECAM1, PEPD, PF4, PF4V1, PGF, PGR-AS1, PHACTR1, PHB1, PIK3CG, PLA2G10, PLA2G15, PLA2G1B, PLA2G2A, PLA2G2D, PLA2G4A, PLA2G5, PLA2G6, PLA2G7, PLAT, PLB1, PLCG2, PLEKHA7, PLEKHG1,
PLG, PLGLB1, PLGLB2, PLPP3, PLTP, PNPLA3, POC1A, POLD1, POM121L9P, PON1, PON2, PON3, POU2F3, PPARA, PPARD, PPARG, PPBP, PPIA, PPIG, PRB2, PRDM10, PRDM16, PRDM6, PRH1, PRH2,
PRKAA1, PRKCE, PRKG1, PRKY, PROCR, PROM1, PSMD9, PSRC1, PTGER2, PTGS1, PTGS2, PTH, PTK7, PTPN1, PTPN11, PTPRA, PTPRD, PTX3, PWAR1, QPCT, QRICH1, QRSL1, RAB37, RAMP2, RAMP3,
RAPSN, RARRES2, RB1, RBP4, REM1, REN, RERE, RETN, RHOA, RNF13, RNF213, RNF39, RNLS, ROBO3, ROCK2, ROS1, RPA1, RPN1, RPSA, RRP1B, RYR2, RYR3, S100A12, S100A8, S100A9,
SAA1, SBF2-AS1, SCAF11, SCARB1, SCD, SCN5A, SELE, SELENBP1, SELENOI, SELENOS, SELL, SELP, SELPLG, SEMA6A, SENP1, SERPINA12, SERPINB2, SERPINE1, SERPINF1, SERPINH1, SETD2, SFRP4, SH2B1, SH2B3, SH2D1A,
SHBG, SHOC1, SHROOM3, SIM2, SIRT1, SKAP1-AS2, SLC22A3, SLC22A4, SLC26A4, SLC2A12, SLC2A4, SLC2A6, SLC2A9, SLC33A1, SLC52A2, SLC6A4, SLC7A13, SLCO1B1, SLCO6A1, SMAD3, SMARCA4, SMG6, SMPD1, SMUG1, SOAT2,
SOD1, SOD2, SOD3, SORT1, SOX6, SP6, SPAG11A, SPAG11B, SPARC, SPP1, SREBF1, SREBF2, SRFBP1, SRSF1, SRSF2, SRY, ST3GAL4, ST6GAL1, ST6GALNAC5, ST8SIA4, STAG1, STAT1, STK11, STN1, SUB1,
SUMO4, SUSD2, SVEP1, SWAP70, TARID, TBC1D9, TBL1Y, TBX20, TBXA2R, TCF21, TCF7L2, TDRKH, TEK, TERC, TERT, TES, TEX41, TFAP2B, TFPI, TGFB1, TGFB2, TGFB3, TGFBI, TGFBR1, TGFBR2,
TGFBRAP1, THADA, THBD, THBS1, THBS2, THBS4, THOP1, THRA, THSD7A, TLL1, TLR1, TLR2, TLR4, TM6SF2, TMED1, TMEM106B, TMEM132A, TMEM170A, TNC, TNF, TNFAIP3, TNFRSF11A, TNFRSF11B, TNFRSF1A, TNFRSF1B,
TNFSF13, TNFSF4, TNNT1, TNNT2, TNS1, TOMM40, TOR1A, TP53, TP53COR1, TRAF5, TRAF6, TRIB1, TRIB3, TRIM5, TRPA1, TRPC3, TSPAN14, TUBGCP2, UBC, UBE2Z, UCP2, UGT1A1, UMPS, UNC5C, USF1,
USP9Y, UTS2, UTS2B, VAMP3, VASH1, VAT1, VCAM1, VDR, VEGFA, VKORC1, VPS11, VTN, VWF, WDR12, WDTC1, WRN, XRCC1, YWHAZ, ZBTB7C, ZC3HC1, ZEB2, ZFPM2, ZGLP1, ZHX3, ZMPSTE24,
ZNF335, ZNF652, ZNF827, ZPR1
